Relations of Homo sapiens SWSAP1 in MSigDB transcription factor motif sets, through Pathway Commons

SWSAP1 has its expression controlled by RFX1; SP1.